Organism: Mus musculus
Source: Gene Ontology annotations
Aspect: biological process
Evidence codes: IEA electronic annotation; ISO sequence orthology; ISS sequence or structural similarity

Genes annotated directly (3):
- Aco1 (aconitase 1): involved in, ISS; IEA; ISO
- Lct (lactase): involved in, ISO
- Snca (synuclein, alpha): involved in, ISO

Genes annotated directly: involved in, IEA (4):
Atg5, Becn1, Lcn2, Pdx1

GO term: response to iron(II) ion
Any process that results in a change in state or activity of a cell or an organism (in terms of movement, secretion, enzyme production, gene expression, etc.) as a result of an iron(II) ion stimulus.
Identifier: GO:0010040
Synonyms: response to iron(II)
Parent terms: is a response to iron ion
